# Cardiovascular

Organism: Mus musculus
Source: miEAA, MNDR precursor

microRNAs (9):
- mmu-mir-23a
- mmu-mir-18b
- mmu-mir-214
- mmu-mir-125b-1
- mmu-mir-199a-2
- mmu-mir-133a-1
- mmu-mir-199a-1
- mmu-mir-133a-2
- mmu-mir-199b
